# histone H4K12ac reader activity

Organism: Mus musculus
Source: Gene Ontology annotations
Aspect: molecular function
Evidence codes: IDA direct assay; ISO sequence orthology

A histone reader that recognizes a histone H4 acetylated at lysine 12.

Genes annotated directly (1):
- Brd2 (bromodomain containing 2): enables, IDA PMID:14731392; ISO

Identifier: GO:0140011
Parent terms: is a histone H4 reader activity
